Organism: Sus scrofa
Source: Gene Ontology annotations
Aspect: biological process
Evidence codes: IBA biological aspect of ancestor; IEA electronic annotation; ISS sequence or structural similarity

Genes annotated directly (4):
- AIF1 (allograft inflammatory factor 1): involved in, ISS
- S100A14 (S100 calcium binding protein A14): involved in, IBA; IEA
- LOC110260995 (C-X-C motif chemokine 17-like): involved in, IBA
- LOC100737180 (C-X-C motif chemokine 17): involved in, IBA

Genes annotated directly: involved in, IEA (7):
- CCR1 (C-C motif chemokine receptor 1)
- CCR2 (C-C motif chemokine receptor 2)
- CREB3 (cAMP responsive element binding protein 3)
- CX3CR1 (C-X3-C motif chemokine receptor 1)
- CXCL12 (C-X-C motif chemokine ligand 12)
- MOSPD2 (motile sperm domain containing 2)
- SERPINE1 (serpin family E member 1)

GO term: positive regulation of monocyte chemotaxis
Any process that increases the frequency, rate, or extent of monocyte chemotaxis.
Identifier: GO:0090026
Parent terms: is a positive regulation of leukocyte chemotaxis; is a positive regulation of mononuclear cell migration; is a regulation of monocyte chemotaxis
Regulates: positively regulates monocyte chemotaxis
